Organism: Homo sapiens
Source: Enrichr library Enrichr Users Contributed Lists 2020
Set type: gene lists contributed by users
Resource: https://maayanlab.cloud/Enrichr

Genes (80):
ABRACL, ANXA6, APOOL, ARF3, ARIH2, ATOX1, ATP2A2, BSG, C1QBP, CAMK2A, CAST, CCDC47, CCDC8, CERS2, CRELD2, CRIP1, CRIP2, CRYZ, EEF1A2, EIF5A, EIF5AL1, FAM241A, FHL2, GGH, GOT1,
GUF1, HIGD2A, HIGD2B, HMGN1, HMGN2, HMOX1, HNRNPD, HSPA1A, HSPB1, IL13RA2, IL17A, KTN1, LIMA1, LPP, LYN, MAIP1, MAN1A2, MKI67, MTA2, NFXL1, NIPSNAP2, NT5E, OCIAD1, OTUD6B, PBDC1,
PDS5A, PGM2, PHGDH, PPME1, PPP1R14B, PRPF38B, PRR9, PSIP1, RBM28, RRP8, RRS1, SEC22B, SELENOI, STMN1, STOML2, SUMF2, TMEM87A, TMSB4X, TOP1, TUBA1A, TUBB3, TUBB6, UBE2O, UGDH, UPP1,
VAPB, YWHAB, YWHAG, YWHAQ, ZNF638

Gene list: cancer cells+met
